ZFHX4 (zinc finger homeobox 4)
Homo sapiens, ChEA3 tissue library, heart

Content: genes co-expressed with the factor in samples of this tissue

Co-expressed genes (300):
GSDME, PKD2, POLH, ANKIB1, MICAL2, MEX3B, DOCK7, PRKCA, ASAP2, FSTL1, COL1A2, SIPA1L1, DEPTOR, ATP10D, SUMF1, CCDC80, CDH11, RECK, MYO1B, EXT1, SPOCK1, DEPDC7, EDIL3, LIMA1, SPARC,
STAT1, CTD-2514C3.1, C1orf198, EVA1A, SEPTIN11, CNST, ANKRD13A, COL4A2, ANTXR1, MYH15, DDR2, TPST1, MMP14, RFX7, SLC9D1, TRAM2, MN1, FANK1, ITGB1, GALNT10, EDA2R, PXDN, TWF1, SPATA31H1, ALCAM,
AC090094.1, TIMP2, BTBD19, SEMA3C, GTF2H1, CCN2, EXT2, TSPAN8, AP4E1, EVC, MYOF, SLC38A4, RP11-420L9.2, MMP2, TCP11L1, RP11-686D22.3, LINC00933, COL5A2, SEC24D, RAPH1, KRT7, COL4A1, FNBP1, TRIM32, FAM171B,
RHOBTB1, UACA, CEMIP, HEG1, CACNG8, ANXA5, SERAC1, KIF3B, TMEM181, CERCAM, GPX8, LOXL2, RAI14, TMEM130, MEGF6, PDLIM2, PTGIS, SYNC, COL1A1, RBM43, SUSD1, SEL1L3, ACVR1, MOV10L1, EEF1AKMT3,
SNX30, THBS1, PRSS23, CMTM1, TTC8, COL8A1, RP11-686D22.7, FAP, SLC39A6, LAMP2, MCFD2, OXTR, DDB2, MAP4K5, HMCN1, FKTN, ANXA2, CALD1, BACE1, STAT2, ALDH1L2, MFAP5, AMOTL2, NT5C2, TRPA1,
CROT, CD200, FN1, STIMATE, SLC2A10, ADCY7, DDAH1, MLXIP, BTD, DPP4, KSR1, TSPAN5, INHBA, DSTNP1, RP2, SH3RF1, DTD2, TES, SH2D4A, NABP1, DAGLB, CALHM5, LRRC15, PALS1, SMAD3,
FBXL2, LTBP2, FZD6, GNG12, ARHGAP20, WDFY1, ASCC3, TWSG1, SLC12A8, AFAP1, AXL, TPBG, GALNT5, TMEM237, KHDC1, THBS2, CEP170, XPO6, MRC2, CCIN, CBLN3, LOX, RUSC2, SLC36A1, FAS,
WNK4, GLIS3, C8orf48, SLC35B3, ARMC9, ADAM9, DNAI3, BZW1P2, SEC31A, GBA1, RUNX1, HHIPL1, RAP1GDS1, CFAP300, TBC1D9, RAB36, OSBPL3, AC013264.1, ITGBL1, SLC25A43, PRUNE2, VOPP1, ITGB1P1, EGFR, FRMD6,
TPM4, ZNF425, GLS, IKBIP, YIPF5, SLC22A23, MARVELD1, FAM114A1, RP11-295K3.1, MYH10, VPS41, TOR1A, ZNF804A, FKBP14, GPRC5A, ERV3-1, CDK15, ZFP69B, CALU, SPTLC2, CTIF, SIM2, TSHZ3, PIGV, COPB1,
ABCC1, KIRREL1, TRAF5, ZNF117, NIPA1, MYH8, CTAGE15, TMEM268, PPP1R18, GOLGA5, SEMA4F, PIGG, SERPINE2, CEP170P1, HSF2BP, SNX25, ARHGEF34P, FNDC1, CD44, MYO1E, PLXNA3, FKBP9, ADAMTSL1, FBN1, ZNF561,
IGF2R, KCTD16, LACC1, FAIM, PCDHGB5, PSMD5, PGM3, DAW1, CNOT6LP1, POGLUT2, NIPAL2, UCHL1, TMEM17, NSF, UBE2Z, TBC1D19, OCRL, MGARP, NDST1, IFNE, RP11-187C18.3, MBTPS2, ENTPD7, ITGA3, UGGT1,
TXNRD1, TMEM200A, ADAM12, LCTL, CNN3, DOK1, PAPSS2, PTPN14, PLOD1, CAPN2, PSG5, KRT87P, TCTN3, TSSK5P, RPGRIP1L, SLFN12, SFRP4, ATP8B2, GALNT1, BGN, TPM2, MLC1, RP11-463D19.2, QSOX1, MAN2A1
